ATG4D
Homo sapiens, miEAA, NPInter mature

microRNAs (32):
- hsa-miR-101-3p
- hsa-miR-1200
- hsa-miR-1248
- hsa-miR-125a-3p
- hsa-miR-125b-1-3p
- hsa-miR-1291
- hsa-miR-130a-3p
- hsa-miR-130b-3p
- hsa-miR-139-3p
- hsa-miR-143-3p
- hsa-miR-144-3p
- hsa-miR-148a-3p
- hsa-miR-148b-3p
- hsa-miR-152-3p
- hsa-miR-1538
- hsa-miR-1825
- hsa-miR-1910-5p
- hsa-miR-199a-3p
- hsa-miR-199b-3p
- hsa-miR-19a-3p
- hsa-miR-19b-1-5p
- hsa-miR-301a-3p
- hsa-miR-301b-3p
- hsa-miR-3122
- hsa-miR-326
- hsa-miR-330-3p
- hsa-miR-3666
- hsa-miR-4251
- hsa-miR-4295
- hsa-miR-4319
- hsa-miR-4324
- hsa-miR-454-3p
